Infantile glycine encephalopathy ORPHA:289860
Homo sapiens, Enrichr library Orphanet Augmented 2021

Set type: genes associated with a disease
Resource: http://www.orphadata.org/

Genes (104):
AADAT, AARS1, ADGRA3, ADGRL2, AIF1L, ALDH7A1, AMT, ASS1, B4GALT2, B4GAT1, B9D1, BCAR1, C2orf72, CAMSAP3, CAP2, CASKIN2, CBS, CLDN6, COL26A1, COL4A5, DAB2IP, DAG1, DDAH1, DHCR24, DHCR7,
DNMT3B, EFNB3, ELOVL6, EPB41L1, EPB41L4B, FAT1, FBN3, FGFR3, FGFR4, FIGN, FKBP10, FRAS1, GCAT, GCSH, GLDC, GOLGA2P7, GOT2, GPR37, GPT2, GYG2, KCTD3, KIF7, KLHL23, LGR4, LINGO1,
LRP4, LRP6, MAGI1, MEX3A, MID1, MMP15, MPDZ, MTA3, MYH10, NINL, NIPSNAP1, NR2F6, OBSL1, OGDHL, PACSIN3, PALM3, PANK1, PARD3, PCGF2, PEBP1, PEG10, PHGDH, PKDCC, PLXNB1, PSAT1,
PTMS, PTPRF, PTPRU, PYCR1, RAC3, RBFOX2, RCOR2, RNF2P1, RTKN, SALL1, SCD, SEMA4G, SEPHS1, SIX5, SLC16A9, SLC6A9, SMO, SPTBN2, SYT7, TEAD1, TEAD4, TMEM198, TMEM97, TUBB2B, UNC13B,
VWA1, YWHAE, ZDHHC9, ZNRF3
